Organism: Homo sapiens
Source: Gene Ontology annotations
Aspect: biological process
Evidence codes: IEA electronic annotation; IMP mutant phenotype; ISS sequence or structural similarity

Genes annotated directly (3):
- TGFBR2 (transforming growth factor beta receptor 2): involved in, ISS; IEA
- CHRD (chordin): involved in, IMP PMID:18533030
- LRP5 (LDL receptor related protein 5): involved in, IMP PMID:17680723

Genes annotated directly: involved in, ISS (6):
SOX9, MYC, FGFR2, PDGFA, STAT1, TBX1

Further genes annotated to more specific terms (1):
SHH

GO term: positive regulation of mesenchymal cell proliferation
The process of activating or increasing the rate or extent of mesenchymal cell proliferation. Mesenchymal cells are loosely organized embryonic cells.
Identifier: GO:0002053
Synonyms: up regulation of mesenchymal cell proliferation; up-regulation of mesenchymal cell proliferation; upregulation of mesenchymal cell proliferation
Parent terms: is a positive regulation of cell population proliferation; is a regulation of mesenchymal cell proliferation
Regulates: positively regulates mesenchymal cell proliferation
Child terms with annotated genes: positive regulation of metanephric cap mesenchymal cell proliferation (1); positive regulation of mesenchymal cell proliferation involved in ureter development (1)
